Organism: Homo sapiens
Source: Harmonizome dataset HPO Gene-Disease Associations
Set type: phenotype
Association: gene-phenotype associations by mapping disease genes to disease phenotypes
Measurement: association by data aggregation

Genes (265):
ABCD4, ACO2, ACTB, ACTG1, ACY1, ADGRV1, ADK, ADSL, AGA, ALDH7A1, ALG1, ALG3, ALS2, AMPD2, AP1S2, AP4E1, ARX, ASXL1, ATP10A, ATP8A2, ATRX, AUH, B3GLCT, B4GALNT1, BAZ1B,
BCAP31, BCS1L, BMP4, BRAF, BSCL2, BTD, C9orf72, CASK, CDH23, CDKL5, CHCHD10, CHMP2B, CIB2, CISD2, CLIP2, CLN3, CLN6, CLN8, CLP1, CLPP, COG4, COL18A1, COQ9, CTDP1, CTNS,
CTSD, CTSF, CYFIP1, CYP27A1, DGUOK, DHFR, DKC1, DMPK, DNMT1, DOCK6, DOLK, DPYD, DYRK1A, EHMT1, ELN, EPG5, ERCC1, ERCC2, ERCC5, ERCC6, ERCC8, EXOSC3, FADD, FARS2, FBXL4,
FH, FIG4, FMR1, FUCA1, GABRD, GALC, GBA1, GBA2, GJC2, GLB1, GLYCTK, GNAO1, GNAQ, GRN, GTF2I, GTF2IRD1, HARS2, HDAC8, HEPACAM, HIC1, HNF1B, HRAS, HSD17B4, HTT, IBA57,
IFIH1, IKBKG, KANK1, KCNAB2, KCNT1, KCTD7, KDM6A, KIF7, KIFBP, KMT2D, KRAS, LARS2, LHX1, LIMK1, LMNB1, LYRM7, MAP2K1, MAP2K2, MARS2, MBTPS2, MECP2, MED17, MEF2C, MFSD8, MMACHC,
MMADHC, MOCS1, MOCS2, MOGS, MPLKIP, MT-CO1, MT-CO2, MT-CO3, MT-ND1, MT-ND4, MT-ND5, MT-ND6, MT-TF, MT-TH, MT-TL1, MT-TQ, MT-TS1, MT-TS2, MT-TW, MTR, MTRR, MUC1, MVK, MYO5A, MYO7A,
NAA10, NAGA, NDE1, NDP, NEXMIF, NFIX, NIPBL, NOTCH3, NSDHL, OCA2, OCLN, OPHN1, PAFAH1B1, PCCA, PCCB, PCDH15, PCK1, PDHA1, PDZD7, PEX19, PEX7, PGAP1, PGAP2, PIGA, PIGL,
PIGT, PLA2G6, POLR3A, POMT2, PPP2R2B, PPT1, PQBP1, PRDM16, PSEN1, PUF60, QARS, RAB18, RAB23, RAB3GAP1, RAB3GAP2, RAD21, RARS2, RFC2, RMND1, RNASEH2A, RNASEH2B, RNF216, ROGDI, RPS6KA3, RTEL1,
RUNX2, SC5D, SCN1A, SEPSECS, SERPINI1, SETBP1, SHANK3, SKI, SLC17A5, SLC25A15, SLC25A22, SLC2A1, SLC2A3, SLC33A1, SLC35A2, SLC35C1, SLC39A4, SLC52A2, SLC52A3, SLC9A6, SMC1A, SMC3, SNRPN, SPG11, SPG7,
STAMBP, STXBP1, SUCLA2, SUCLG1, SUMF1, TBC1D20, TBC1D24, TBL2, TBP, TCTN3, TECPR2, TERT, TINF2, TK2, TMCO1, TMEM70, TPP1, TREM2, TREX1, TSEN54, TTC19, TUBGCP6, TWNK, TYROBP, UBE3A,
UCHL1, USH1C, USH1G, USH2A, VCP, VPS13A, VPS53, VRK1, VTI1A, WDR45, WFS1, WHRN, YWHAE, ZC4H2, ZNF335

Gene list: cerebral atrophy
Atrophy (wasting, decrease in size of cells or tissue) affecting the cerebrum. (Human Phenotype Ontology, HP_0002059)
Link: http://compbio.charite.de/hpoweb/showterm?id=HP:0002059
